Organism: Homo sapiens
Source: ChEA3 tissue library, pancreas
Content: genes co-expressed with the factor in samples of this tissue

Co-expressed genes (300):
HEPACAM, RP11-38O23.4, KCNJ3, KCNJ2, RPSAP48, PRRG3, LRRC69, NCALD, RPS6KA6, SHOX, NTNG1, RAD54L2, RP11-44M6.3, PLEKHA3, BTBD9, LCMT2, LPAR4, MAFF, SLITRK5, MMACHC, BEST1, ATAD3C, RP11-217O12.1, PHACTR1, PARD6B,
RP11-154D6.2, BTBD7P1, DYRK4, RP11-1099M24.7, CFAP107, TVP23C, APOOL, BMPR1B, RP11-231P20.2, ETFBKMT, NACA4P, SLITRK4, TMEM191C, CTD-2369P2.10, MRLN, AC016712.1, FSCN3, TNFSF13B, SNX22, FAM161B, MCMDC2, HYPK, NOVA1, GPR37L1, P2RX5-TAX1BP3,
LSMEM2, FBXO48, LSM8, ZNG1C, SMIM1, AARD, RP11-153I24.5, C15orf61, GAPDHP72, CCNB3P1, RNASEK-C17orf49, FAM74A4, SPACA9, RPL36A-HNRNPH2, RP3-393E18.1, STAG2, RWDD1, ZBED11, CCN6, CTC-479C5.12, RP11-691N7.6, GSDMA, ZNF90, CRIPT, RAMAC,
SERF1A, MESP1, TMEM53, RP11-722G7.1, ATG10, RP11-170N16.1, YAF2, CATSPER2P1, ZNF969P, UQCC6, CNTD1, DDTL, CTC-543D15.1, OAZ3, ANAPC10, NHLRC3, GUSBP3, MPLKIP, MTCP1, PSTK, ATP6V1C2, CFAP68, COMMD6, CNNM2, RPLP0P2,
MCUB, LRRC37A5P, SVBP, MEIOC, PCDH11Y, SPDYA, BMS1P9, AC083899.1, DLEC1, CMC1, GATC, MSRB2, RP11-558O12.1, PDCD6IPP2, RP11-315D16.2, RP11-87C12.2, PIGBOS1, NUPR2, BNIP3P37, ZCRB1, FGF23, MKRN9P, ZC3H10, TAT, MED15P9,
KRABD5, RPL17-C18orf32, ACYP2, HMGB1P39, TRAPPC5, TMEM134, LYSMD2, LRTOMT, ASCL2, B3GNT4, NOC2LP1, METTL9, COA8, RP11-452N17.1, A1BG, FAM227B, NKAP, ASGR1, FFAR2, FRA10AC1, CTD-2287O16.1, AC010886.2, DNAJC24, CELF4, DNAJC17,
DUT, ETFRF1, ZNF99, MMP24OS, SLC36A2, FDX1, CCDC152, CCR4, MZT2A, PTS, RPL13, RP11-864N7.2, FSD2, H2BC26, MGST3, CTC-260F20.3, UQCC3, LTC4S, CTD-2207O23.10, EFNA5, CFAP251, PPIE, RP11-483G21.3, BOLA2, PEAK3,
MAS1, GDPGP1, DGCR6, RPL21, C7orf25, AC009967.3, ZSWIM7, RIIAD1, SPRYD7, HAGH, RP11-208P4.1, TDRD12, BNIP3P1, BLOC1S1, FIS1, LYPD5, ETF1P2, SENP8, CAMTA1, RPL21P39, CMC2, CHCHD10, ALKBH7, ARSG, MTHFD2L,
PTGR2, RAB4A, FRG2, COX16, RPL23AP17, TMEM223, CIMIP5, PIGP, RP11-346I3.2, LRRC74BNL, DPPA4, MMAB, TM2D1, MAEL, RPL3P4, ZNF876P, AL928654.7, RSPH9, LENG1, RP11-468E2.2, CCNI2, RGCC, MTFMT, CHURC1-FNTB, RP11-157G21.2,
CNBD2, PPHLN1, NDUFC2-KCTD14, PTPMT1, ATP5F1AP2, GSTT4, C10orf143, FTLP4, SMDT1, BBIP1, CCDC28B, AGBL4, RP11-346C16.1, HDIP1, RP11-566K19.12, MRPL48, MTHFS, TERB1, POU5F1B, NR1I3, NPFFR1, ZNF492, DOCK8-AS1, RPL31P59, RP11-331G2.6,
TMEM86A, CTD-2521M24.4, NANOGP1, RPL21P135, AL354828.1, PCDHB1, IGF1, SERP2, AC007906.1, MRPL57, CMB9-22P13.1, ST20, B3GAT2, ZNF726, SCGB2A1, SYCE1L, EBPL, RP11-435I10.4, MAP1LC3C, TMPRSS11B, CCDC59, DAND5, ACTR3C, RP1-34L19.1, RNASEH2C,
RP11-195F19.5, ZYG11A, SMIM12, FXN, AC074141.3, SMIM19, AC005281.1, WBP2NL, CISD1, SYNC, ANTKMT, ACYP1, DLEU1, SLC5A2, NOTO, NECAB1, SCN2B, ADAM29, ATP1A4, RPL12P13, RPAIN, SAP18, DBP, C18orf32, MED19

Transcription factor: NEUROD2 (neuronal differentiation 2)
